Cell type: COP_37, allen brain
Species: Homo sapiens
Database: Human Reference Atlas ASCT+B tables
Located in: brain
Organ: allen brain
References: Siletti, Kimberly et al. 2022. "Transcriptomic diversity of cell types across the adult human brain." bioRxiv. https://doi.org/10.1101/2022.10.12.511898; https://doi.org/10.1101/2022.10.12.511898

Gene markers (3):
BCAS1, GPR17, PRRX1
